Relations of Homo sapiens TENM3 in curated interaction databases, through Pathway Commons

TENM3 interacts with ADAM10 (IntAct) [PMID 26686862]; AGRN (BioGRID) [PMID 29872149]; ARL15 (BioGRID) [PMID 35844135]; BACE2 (BioGRID) [PMID 33961781]; C1orf54 (BioGRID) [PMID 33961781]; C3orf52 (BioGRID) [PMID 33961781]; CD9 (IntAct) [PMID 26686862]; CDC42 (BioGRID) [PMID 31871319]; CDH1 (BioGRID) [PMID 25468996]; CEACAM8 (BioGRID) [PMID 33961781]; CFTR (IntAct) [PMID 36012204]; CLU (IntAct/BioGRID) [PMID 28514442, 33961781]; CST5 (BioGRID) [PMID 33961781]; CUL3 (BioGRID) [PMID 35563538]; CX3CL1 (BioGRID) [PMID 33961781]; DNAJC3 (BioGRID) [PMID 33961781]; EDDM3B (BioGRID) [PMID 33961781]; EPHA1 (IntAct/BioGRID) [PMID 35384245]; FBXO2 (BioGRID) [PMID 33961781]; GABARAPL1 (IntAct) [PMID 20562859]; GAN (BioGRID) [PMID 26460568]; HNF1A (BIND) [PMID 14988562]; HYOU1 (BioGRID) [PMID 33961781]; IL5RA (BioGRID) [PMID 33961781]; KCNJ2 (IntAct) [PMID 32541000].
TENM3 interacts with KCNK3 (IntAct) [PMID 36012204]; KIF14 (BioGRID) [PMID 31586073]; KRAS (BioGRID) [PMID 34079125]; LAMP1 (IntAct/BioGRID) [PMID 29568061]; LCN6 (BioGRID) [PMID 33961781]; LGALS1 (BioGRID) [PMID 33961781]; LLCFC1 (BioGRID) [PMID 33961781]; LMAN2L (IntAct/BioGRID) [PMID 28514442, 33961781]; MKRN2 (BioGRID) [PMID 32460013]; MME (IntAct/BioGRID) [PMID 28514442, 33961781]; MTERF1 (IntAct) [PMID 20195357]; OS9 (BioGRID) [PMID 33961781]; PLAC9 (BioGRID) [PMID 33961781]; PSG8 (IntAct/BioGRID) [PMID 28514442, 33961781]; RAC2 (BioGRID) [PMID 31871319]; RAC3 (BioGRID) [PMID 31871319]; RBCK1 (IntAct/BioGRID) [PMID 30561431]; RHOA (BioGRID) [PMID 31871319]; RHOB (BioGRID) [PMID 31871319, 34079125]; RIGI (BioGRID) [PMID 32513696]; RLN2 (BioGRID) [PMID 33961781]; SCGB2A1 (BioGRID) [PMID 33961781]; SCGB2A2 (IntAct/BioGRID) [PMID 28514442, 33961781]; SEC61B (BioGRID) [PMID 34079125]; SERPINA12 (IntAct/BioGRID) [PMID 28514442, 33961781].
TENM3 interacts with SHARPIN (IntAct/BioGRID) [PMID 30561431]; SIAE (IntAct/BioGRID) [PMID 26186194, 28514442]; SMAD4 (IntAct/BioGRID/HPRD) [PMID 15231748]; TAFA2 (BioGRID) [PMID 33961781]; TAFA5 (BioGRID) [PMID 33961781]; TANK (IntAct/BioGRID) [PMID 30561431]; TGOLN2 (BioGRID) [PMID 35696571]; TMEM17 (IntAct) [PMID 26638075]; TNIP1 (IntAct/BioGRID) [PMID 30561431]; TNIP2 (IntAct/BioGRID) [PMID 30561431]; TRADD (IntAct/BioGRID) [PMID 30561431]; TRAF2 (IntAct/BioGRID) [PMID 30561431]; TRIM67 (BioGRID) [PMID 36215168]; TSPAN15 (IntAct) [PMID 26686862]; TSPAN5 (IntAct) [PMID 26686862]; VIRMA (BioGRID) [PMID 29507755].